Organism: Homo sapiens
Source: Alliance of Genome Resources disease annotations
Evidence codes: IAGP association of genotype and phenotype; IDA direct assay; IEP expression pattern; IMP mutant phenotype

Associated genes (9):
- CADM2 (cell adhesion molecule 2): marker, IEP PMID:30320366
- FAS (Fas cell surface death receptor): marker, IEP PMID:14533029
- IFNB1 (interferon beta 1): implicated, IMP PMID:19306089
- KDM1B (lysine demethylase 1B): marker, IEP PMID:16180235
- MGMT (O-6-methylguanine-DNA methyltransferase): implicated, IAGP PMID:15799820
- MTR (5-methyltetrahydrofolate-homocysteine methyltransferase): implicated, IAGP PMID:20310006
- RB1 (RB transcriptional corepressor 1): implicated, IAGP PMID:12402348; IAGP
- SERPINF1 (serpin family F member 1): implicated, IDA PMID:19832843
- SNCG (synuclein gamma): marker, IEP PMID:18728752

Disease: retinoblastoma
A retinal cell cancer and malignant neoplasm of retina and neuroblastoma and neuroendocrine tumors that derives from the tissues of the retina.
Identifier: DOID:768
Synonyms: eye cancer, retinoblastoma; neuroblastoma of retina; RB; RB1; RB - retinoblastoma; Retinal Glioblastoma
Parent terms: is a astroblastoma; is a retinal cell cancer
Child terms with annotated genes: familial retinoblastoma (1)
